nucleobase-containing small molecule catabolic process
Mus musculus, Gene Ontology annotations

The chemical reactions and pathways resulting in the breakdown of a nucleobase-containing small molecule: a nucleobase, a nucleoside, or a nucleotide.

Identifier: GO:0034656
Synonyms: nucleobase, nucleoside and nucleotide breakdown; nucleobase, nucleoside and nucleotide catabolism; nucleobase, nucleoside and nucleotide degradation
Parent terms: is a nucleobase-containing compound catabolic process; is a small molecule catabolic process; is a nucleobase-containing small molecule metabolic process
Child terms with annotated genes: nucleoside catabolic process (17)
Aspect: biological process
Evidence codes: IEA electronic annotation; ISO sequence orthology; ISS sequence or structural similarity

Genes annotated directly (2):
- Entpd7 (ectonucleoside triphosphate diphosphohydrolase 7): involved in, ISS; IEA; ISO
- Entpd4 (ectonucleoside triphosphate diphosphohydrolase 4): involved in, ISS; ISO

Further genes annotated to more specific terms (17):
- Upp1 (uridine phosphorylase 1)
- Enpp4 (ectonucleotide pyrophosphatase/phosphodiesterase 4)
- Cda (cytidine deaminase)
- Urad (ureidoimidazoline (2-oxo-4-hydroxy-4-carboxy-5) decarboxylase)
- Dera (deoxyribose-phosphate aldolase)
- Gda (guanine deaminase)
- Pnp (purine-nucleoside phosphorylase)
- Dpyd (dihydropyrimidine dehydrogenase)
- Nudt1 (nudix hydrolase 1)
- Urah (urate (5-hydroxyiso-) hydrolase)
- Upb1 (ureidopropionase, beta)
- Pnp2 (purine-nucleoside phosphorylase 2)
- Uox (urate oxidase)
- Upp2 (uridine phosphorylase 2)
- Mapda (N6-Methyl-AMP deaminase)
- Ada (adenosine deaminase)
- Xdh (xanthine dehydrogenase)
